Organism: Mus musculus
Source: Gene Ontology annotations
Aspect: molecular function
Evidence codes: IDA direct assay; IEA electronic annotation; ISO sequence orthology

Genes annotated directly (4):
- Gcn1 (GCN1 activator of EIF2AK4): enables, ISO
- Trib1 (tribbles pseudokinase 1): enables, IDA PMID:20410507; IEA
- Trib2 (tribbles pseudokinase 2): enables, IDA PMID:20410507; IEA
- Trib3 (tribbles pseudokinase 3): enables, IDA PMID:20410507; IEA

Further genes annotated to more specific terms (36):
Cdkn1b, Cdc20b, Ube2l3, Entrep1, Fbxw7, Rps20, Pten, Bmi1, Rps15, Rpl23, Cbx8, Pex12, Bag5, Fbxo43, Rpl5, Fbxo5, Ring1, Cdkn2b, Limk1, Cd83, Rpl11, Cdkn2a, Rpl37, Fzr1, Cdc20,
Htra2, Park7, Otub1, Pin1, Pin1rt1, Skp1, Rbck1, Ube2n, Rps7, Glmn, Btrc

GO term: ubiquitin-protein transferase regulator activity
Binds to and modulates the activity of a ubiquitin-protein transferase, an enzyme that catalyzes the covalent attachment of ubiquitin to lysine in a substrate protein.
Identifier: GO:0055106
Parent terms: is a enzyme regulator activity
Child terms with annotated genes: ubiquitin-protein transferase inhibitor activity (18); ubiquitin-protein transferase activator activity (19)
